CSRNP2 (cysteine and serine rich nuclear protein 2)
Homo sapiens, ChEA3 tissue library, hematopoietic

Content: genes co-expressed with the factor in samples of this tissue

Co-expressed genes (300):
ACSM5P1 RPS3AP34 MYL6P4 EI24P2 ZNF846 SCX RPS3AP35 SRP72 DTX4 COQ3 BCAP29 ZNF821 RBM23 PGBD3 RP11-561N12.1 LL22NC03-22A12.9 CHRNA4 WAC CRHR2 RP11-89K11.1 DENND3 SUPT20HL1 PFN1P12 FSTL3 RP11-1017G21.3
RP11-271C24.3 CEP135 HAPSTR1 VPS13A AC013286.1 MRPL37 NGEF CRIPTOP7 TRIM11 MYL6P3 TMX1 TBC1D20 RBM14 TP53I13 CEP55 PSME2 RSU1 AC104389.32 SLC2A7 HMGB1P14 FAM162A TPX2 CSTF1 FABP5P12 RPS3AP53
RP11-382N13.1 RP11-49K24.6 PBX2P1 HMOX2 MYO15B TXNRD1 GMIP ARMC2 SERPINI2 KIF18BP1 ZCCHC9 RP11-241I20.5 TIMM10 UBE2Q2 DNAJC5B UBE2L3 RAB26 RP11-489M13.1 UBC RGS19 ACTR3BP3 RP4-781L3.1 MBD4 ARMC12 CHKA
RFPL4A ATIC CSPP1 RP11-1084A12.1 RPL21P133 FKBP3 RP11-177C12.4 PSMD11 UBE2L2 MOV10L1 TMEM128 ENOX2 DDX3P3 CIR1P3 ZDHHC2 AP000354.2 TUFMP1 HTR1B RP11-283C24.2 PSMB1 ABHD10 COX20P1 RPL21P24 CHRNA3 NPAP1P2
NCOA5 MTCYBP21 EI24 LRRN4 PEX14 BZW1P2 RPL23AP71 AQP7P4 RP11-126O22.8 PRPS1 RP11-126O22.11 RP11-126O22.9 RPS3AP50 RP11-481A20.8 HNRNPDL RP11-126O22.10 RP11-29O13.1 CTXND1 MACROH2A2 RP1-52D1.1 RP11-126O22.6 RP11-15G8.1 ITIH1 AC093166.1 RP3-399J4.1
POLR2I OR5AS1 RP11-126O22.5 UPK3BL1 NHP2P2 SEC11A RPS3AP40 RP11-235G24.2 DDX46 MYL6 VWA8 ARHGEF1 P2RY11 SNRPFP1 RP11-366M4.17 RP11-1G11.2 NT5DC2 BUD13P1 NDUFB4 RP11-126O22.2 RPTOR SAP18 PAGR1 HDGF CFAP20DC
BLTP3A RC3H1 C4orf17 FHIP1B RP11-126O22.7 MCM3AP KLF7P1 MLIP EED MAP3K3 NUP153 BOLA2P3 RPS3AP14 DNAJC25 CENPB PIAS4 RPL15P21 CNTLN RP11-126O22.1 PLIN3 QRICH1 RP11-126O22.4 ALOX15 ARPC5 YEATS2
WHAMMP2 PRELID2 BOLL ZSWIM8 RPS2P45 RPL31P20 RP11-815N9.2 APBA3 EPHB6 RP11-3K24.3 ADCY4 YBX1P3 PPIB CTD-3193K9.1 CCDC9 MSANTD3 RBM27 DOCK9 POFUT2 STX1B TUFM DAB2 METRN SH3PXD2B GABRG2
ENTPD3 UBL3 ALCAM MMAB GPHN RPL13AP23 SAMD9L PRP4K TJAP1 INCENP FMO9P WBP4 EPN1 TFE3 SH3GL1 API5P1 WDR37 SLC22A20P SNRNP25 BOLA2B RP11-126O22.3 GRM6 PLCG1 DDX3X BTBD6P1
SHC1P2 DYRK1A NAA38 STARD7 C8A SEMA3B MAP3K1 COX20 CDC50A SNX7 NAT16 TATDN2P2 RPS3AP30 MYBPC2 AMBN BTG1 WDR45B RP11-298I3.5 CDKN1A COX17 ATP5MC1P1 ATAD3A MRPS30 MLECP1 RP11-151H2.1
FGD2 CYP4F23P PDCD6IP NFE2L1 RP11-275I14.2 NSL1 MOCOS MSH6 VHL CLIC4 PIM3 ATP1A1 PARVA GTF2I RP11-274E7.2 RPL34P23 POLQ CUX2 TEAD1 RHOU PRICKLE2 PNISR DAB2IP CLEC12A KIZ
UBE2L4 COL4A2 TET3 HMGXB3 PEA15 RPS10P14 AC013404.1 MYO1B TPM1 WASF4P TAS2R64P APP NUAK1 EVA1A GAPDHP14 HSP90AA5P SCARF2 TRAPPC10 BOK RCN1 KLHL42 KNOP1P2 GSK3A EMC6 PCDHAC2
